dGDP catabolic process
Canis lupus familiaris, Gene Ontology annotations

The chemical reactions and pathways resulting in the breakdown of dGDP, deoxyguanosine diphosphate, (2'-deoxyguanosine 5'-diphosphate).

Identifier: GO:0046067
Synonyms: dGDP breakdown; dGDP catabolism; dGDP degradation
Parent terms: is a purine deoxyribonucleotide catabolic process; is a purine deoxyribonucleoside diphosphate catabolic process; is a deoxyribonucleoside diphosphate catabolic process; is a dGDP metabolic process
Aspect: biological process
Evidence codes: IEA electronic annotation

Genes annotated directly (1):
- NUDT18 (nudix hydrolase 18): involved in, IEA
